NSMCE3 (Homo sapiens): relations recorded in MSigDB transcription factor motif sets

NSMCE3 has its expression controlled by CDC5L; FOXO4; HNF1A; NR1H4; PDX1; POU1F1; POU2F1.